# AGGUCAC

Organism: Mus musculus
Source: miEAA, miRBase Seed family mature

microRNAs (2):
- mmu-miR-1193-3p
- mmu-miR-370-5p
